obsolete resveratrol binding
Bos taurus, Gene Ontology annotations

OBSOLETE. Binding to resveratrol.

Identifier: GO:1905594
Aspect: molecular function
Evidence codes: IEA electronic annotation

Genes annotated directly (1):
- NQO2 (N-ribosyldihydronicotinamide:quinone dehydrogenase 2): enables, IEA
